P00034 Integrin signalling pathway
Homo sapiens, miEAA, miRWalk Pathways mature

microRNAs (190):
hsa-miR-559, hsa-miR-330-5p, hsa-miR-138-5p, hsa-miR-17-5p, hsa-miR-217-5p, hsa-miR-98-5p, hsa-miR-32-5p, hsa-miR-130b-3p, hsa-miR-518b, hsa-miR-378a-5p, hsa-miR-454-3p, hsa-miR-193b-3p, hsa-miR-19b-1-5p, hsa-miR-339-5p, hsa-miR-29a-3p, hsa-miR-361-5p, hsa-miR-744-5p, hsa-miR-218-5p, hsa-miR-375-3p, hsa-miR-30a-5p, hsa-miR-191-5p, hsa-miR-193a-3p, hsa-let-7b-5p, hsa-miR-3615, hsa-miR-200a-3p,
hsa-miR-26a-5p, hsa-miR-622, hsa-miR-140-5p, hsa-miR-429, hsa-miR-21-5p, hsa-miR-29c-3p, hsa-miR-199b-5p, hsa-miR-1-3p, hsa-miR-143-3p, hsa-miR-200b-3p, hsa-miR-146b-5p, hsa-miR-194-5p, hsa-miR-505-3p, hsa-miR-34b-5p, hsa-miR-320a-3p, hsa-miR-15b-3p, hsa-miR-106a-5p, hsa-let-7a-5p, hsa-miR-608, hsa-miR-195-5p, hsa-miR-433-3p, hsa-miR-183-5p, hsa-miR-182-5p, hsa-miR-652-3p, hsa-miR-1229-3p,
hsa-miR-215-5p, hsa-miR-93-5p, hsa-miR-326, hsa-miR-199a-5p, hsa-miR-128-3p, hsa-miR-99a-5p, hsa-miR-500a-3p, hsa-miR-15b-5p, hsa-miR-92a-3p, hsa-miR-520b-3p, hsa-miR-337-3p, hsa-miR-378a-3p, hsa-miR-122-5p, hsa-miR-324-3p, hsa-miR-106b-5p, hsa-miR-9-5p, hsa-miR-185-5p, hsa-miR-483-5p, hsa-miR-196b-5p, hsa-miR-542-3p, hsa-miR-340-5p, hsa-miR-100-5p, hsa-miR-10b-5p, hsa-miR-181c-5p, hsa-miR-99b-3p,
hsa-miR-196a-5p, hsa-miR-610, hsa-miR-1303, hsa-miR-484, hsa-miR-204-5p, hsa-miR-27a-3p, hsa-miR-125a-5p, hsa-miR-497-5p, hsa-miR-335-5p, hsa-miR-615-3p, hsa-miR-25-3p, hsa-miR-590-3p, hsa-miR-423-5p, hsa-miR-181a-5p, hsa-miR-30b-5p, hsa-miR-132-3p, hsa-miR-31-5p, hsa-miR-26b-5p, hsa-miR-126-3p, hsa-miR-192-5p, hsa-miR-193b-5p, hsa-miR-19b-3p, hsa-miR-30c-5p, hsa-miR-1295a, hsa-miR-3928-3p,
hsa-miR-142-3p, hsa-miR-96-5p, hsa-miR-29b-3p, hsa-miR-106b-3p, hsa-miR-1180-3p, hsa-let-7i-5p, hsa-miR-148a-3p, hsa-miR-125b-5p, hsa-miR-30c-2-3p, hsa-let-7e-5p, hsa-miR-769-5p, hsa-miR-22-3p, hsa-miR-455-3p, hsa-miR-197-3p, hsa-miR-141-3p, hsa-miR-221-3p, hsa-miR-661, hsa-miR-15a-5p, hsa-miR-330-3p, hsa-mir-31, hsa-miR-1260b, hsa-miR-342-3p, hsa-miR-23b-3p, hsa-miR-137-3p, hsa-miR-18a-3p,
hsa-miR-320b, hsa-miR-223-3p, hsa-miR-34a-5p, hsa-miR-224-5p, hsa-miR-205-5p, hsa-miR-324-5p, hsa-miR-877-5p, hsa-miR-99b-5p, hsa-miR-146a-5p, hsa-miR-148b-3p, hsa-miR-10a-5p, hsa-miR-296-3p, hsa-miR-129-1-3p, hsa-miR-346, hsa-miR-93-3p, hsa-miR-101-3p, hsa-miR-424-5p, hsa-miR-27b-3p, hsa-miR-200c-3p, hsa-miR-376a-3p, hsa-miR-625-5p, hsa-miR-124-3p, hsa-miR-425-5p, hsa-miR-644a, hsa-miR-1227-3p,
hsa-miR-149-5p, hsa-miR-423-3p, hsa-miR-34c-5p, hsa-miR-421, hsa-miR-155-5p, hsa-miR-935, hsa-miR-107, hsa-miR-31-3p, hsa-miR-130b-5p, hsa-miR-7-5p, hsa-miR-20a-5p, hsa-miR-9-3p, hsa-miR-216a-5p, hsa-miR-1226-3p, hsa-miR-140-3p, hsa-miR-186-5p, hsa-miR-103a-3p, hsa-miR-760, hsa-miR-302b-3p, hsa-miR-23a-3p, hsa-miR-877-3p, hsa-miR-145-5p, hsa-miR-181d-5p, hsa-miR-133a-3p, hsa-let-7g-5p,
hsa-miR-24-3p, hsa-miR-320c, hsa-let-7c-5p, hsa-miR-199a-3p, hsa-miR-214-3p, hsa-miR-331-3p, hsa-miR-92b-3p, hsa-miR-16-5p, hsa-miR-3176, hsa-miR-33a-5p, hsa-miR-1301-3p, hsa-miR-769-3p, hsa-miR-1307-3p, hsa-miR-222-3p, hsa-miR-372-3p
